Set: PMC6366304 F2
Species: Homo sapiens
Database: Enrichr library PFOCR Pathways 2023
Study: PMC6366304
Set type: genes read from a pathway figure of a published paper
Resource: https://pfocr.wikipathways.org/

Genes (10):
- AKT1 (AKT serine/threonine kinase 1)
- AKT3 (AKT serine/threonine kinase 3)
- BRAF (B-Raf proto-oncogene, serine/threonine kinase)
- EGFR (epidermal growth factor receptor)
- INPP4B (inositol polyphosphate-4-phosphatase type II B)
- MET (MET proto-oncogene, receptor tyrosine kinase)
- PDK1 (pyruvate dehydrogenase kinase 1)
- PIK3CA (phosphatidylinositol-4,5-bisphosphate 3-kinase catalytic subunit alpha)
- PIK3R2 (phosphoinositide-3-kinase regulatory subunit 2)
- PTEN (phosphatase and tensin homolog)
